Transcription factor: ESRRB (estrogen related receptor beta)
Species: Homo sapiens
Database: ChEA3 tissue library, all tissues
Content: genes co-expressed with the factor in samples of this tissue

Co-expressed genes (300):
OR51I2, OR51B5, OR4F17, PRAME, XKR3, PAGE5, PTGR3, CTCFL, HBE1, HSPB1P1, KRTAP12-3, EI24, VWDE, SSX1, BP-2189O9.2, KRTAP12-2, ZNG1C, VCX, RHOXF2, FAM178B, DSCR8, CPED1, RP1-128M12.3, GATA1, WASF2,
OR4G3P, DMWD, CSAG1, YY1P1, MTND3P22, PI4KAP1, CTB-33G10.1, AC018463.4, NUP214, RP13-16H11.9, RP11-321C24.4, RPL7AP57, KRTAP10-7, RHAG, PI4KAP2, SLC25A45, CCNI2, LPIN3, ABCB10P4, RPL7AP64, GAGE1, BX004987.1, FTLP15, RP13-93L13.2, RP11-79L9.2,
SAGE1, LRTM1, RPL23AP47, OR8B1P, SPATA4, RP11-536P16.5, MAGEC1, BTBD7P1, RP11-941H19.1, OR51B6, UBBP4, VCX3B, TUFMP1, RSKR, RP11-628J14.1, SYT3, HBG1, RHOXF2B, UFD1, PAN3, PPEF1, RPL7P30, RP11-24B13.2, TMEM233, CH507-42P11.1,
TMUB1, NMU, SLC60A2P1, ALDH1A2, KEL, NAT9, BCL2L2-PABPN1, GAGE12F, GAGE12G, UBAC1, RPS14P4, RP11-692N5.2, CT55, RP11-545M17.3, DIS3L, ACSM3, ANKRD18DP, DAAM1, AC073333.1, RPS6KA6, MYADML, HBG2, NOM1, ZNF688, SOD1P3,
OR51B4, CYP4F25P, CTB-159G17.4, ZNF280A, MIXL1, KRTAP26-1, MTCO3P39, RP3-499B10.3, ZNF595, ADAMTS14, PASD1, MEIOB, RP11-333E13.2, C6orf136, RP11-603J24.9, RP11-301G21.1, AC000041.8, ZNF611, RPL23AP59, NOG, AC006509.7, CPEB1, AP003419.11, SSX2, COL6A5,
GAGE2E, AUNIP, RP4-778K6.1, CTD-2666L21.2, PHB1P21, CDC45, TMEM68, RP11-755J8.1, LYPD4, RP11-96L14.7, TEKT4P2, HBBP1, GTSF1, SLC25A25, FAR2P4, OR8B7P, AC000367.1, SIRAL2, TOP3B, PSMD5, PCDHB1, MTHFR, PDCL3, PRKAG1, RP11-179A10.2,
OR7E12P, KRT42P, SPATA17, CTAGE9, SSX2B, HIC2, RP3-406A7.3, SENP5, RPL19P21, SSX3, HDGFL1, GFOD1, SMIM1, MARCKSL1P2, DSCR4, TOMM6, RPS18P9, CLIC2, PRAMEF18, CTD-3035D6.1, MTIF2, CSAG2, RP11-360D2.2, MYO15A, FAM151A,
AB019441.29, CCDC144NL, RP11-347H15.5, TASP1, POTEE, NPIPP1, STRIP2, MMAB, TSSC2, ZYG11A, ZNF500, MTND1P9, GYPE, RP11-93O17.2, CTA-351J1.1, NACA2, CTD-2323K18.2, MAGEC2, TPTEP1, KHDC1L, CTB-159G17.3, CTD-2521M24.4, PRELID2, UBE2L3, RP11-154D6.2,
MED19, KCNH2, ZNF692, NAA11, RP11-12A20.12, AC133965.1, GJD2, SPDYC, PLD5, MT-ND4L, GS1-600G8.4, MAGEB1, LANCL3, VENTXP3, TPMT, KLC3, ZNF333, CTD-2299E8.1, MTRNR2L5, MOGAT3, CNR2, RPL9P28, VCX3A, VRK3, RP11-358L22.2,
FOXR1, OSBPL10, WRAP73, OR7D2, PMFBP1, LMOD3, RPL24P2, RP1-89D4.1, MPP1, ST6GALNAC1, RPS16P9, MTATP6P1, TRMT2A, PDZD7, NEK8, SEM1P1, ANKRD39, RP11-302B13.1, MTATP6P2, OXCT2, PRRG3, DGCR8, RPS26P43, ZNG1E, SHOX,
RP3-384D21.2, MTATP8P1, RP11-673E1.3, MTND2P29, CH507-9B2.2, BRDT, RP11-846F4.6, ARL4A, CT45A10, RP11-77O7.1, HMGN1P14, CYP3A7-CYP3A51P, FBXL12, RP11-641C17.4, PPP2R5C, RP11-192C21.1, AC016739.2, RP11-181C21.4, MTG2, YIF1B, RP11-193H5.8, LRRC69, NARF, DPRX, RHD,
PRAMEF19, CEP43, PMPCA, MTND4P13, AC013474.4, SLC6A8, ADAMTSL4, RPL23AP38, SEZ6, RPS28P7, ASH2L, MIX23, ARHGEF26, LINC00680, PPT2, P2RX4, TFAP4, GABRE, ABCB10P3, MTCO1P2, SLC2A4, RP11-229P13.2, SLC25A16, RP11-253E3.1, KLHL34
